Disease: Proteus-like syndrome
Species: Homo sapiens
Database: Orphanet rare diseases and associated genes
Description: A rare genetic disease characterized by patients presenting with a multitude of clinical features of Proteus syndrome without meeting the diagnostic criteria for the disease.
Identifier: ORPHA:2969
Parent terms: is a PTEN hamartoma tumor syndrome; is a Rare genetic nevus; is a Syndromic genetic cataract; is a Rare genetic disorder of the pupil; is a Rare nevus; is a Syndromic cataract; is a Rare disorder of the pupil

Associated genes (1):
- PTEN (phosphatase and tensin homolog): disease-causing germline mutation(s), PMID:10749983 PMID:20301661
